GO term: cell migration involved in heart development
Species: Canis lupus familiaris
Database: Gene Ontology annotations
Description: The orderly movement of a cell from one site to another that will contribute to the progression of the heart over time, from its initial formation, to the mature organ.
Identifier: GO:0060973
Parent terms: is a cell migration; part of heart development
Child terms with annotated genes: cardiac neural crest cell migration involved in outflow tract morphogenesis (3); cell migration involved in endocardial cushion formation (1); cell migration to the midline involved in heart development (1); proepicardium cell migration involved in pericardium morphogenesis (1); cell migration involved in heart formation (2); cell migration involved in coronary angiogenesis (1)
Aspect: biological process
Evidence codes: IEA electronic annotation

Genes annotated directly (1):
- POPDC1 (popeye domain cAMP effector 1): involved in, IEA

Further genes annotated to more specific terms (7):
MESP1, NOTCH1, EDNRA, LOC609612, EDN1, PDGFRB, FLRT3
